sensory perception of taste
Rattus norvegicus, Gene Ontology annotations

The series of events required for an organism to receive a gustatory stimulus, convert it to a molecular signal, and recognize and characterize the signal. Gustation involves the direct detection of chemical composition, usually through contact with chemoreceptor cells. This is a neurological process.

Identifier: GO:0050909
Synonyms: gustation; sense of taste; taste; taste perception
Parent terms: is a sensory perception of chemical stimulus
Child terms with annotated genes: detection of chemical stimulus involved in sensory perception of taste (57); sensory perception of bitter taste (52); sensory perception of salty taste (4); sensory perception of sour taste (8); sensory perception of sweet taste (7); sensory perception of umami taste (7)
Aspect: biological process
Evidence codes: IEA electronic annotation; ISO sequence orthology; ISS sequence or structural similarity

Genes annotated directly (6):
- Calhm1 (calcium homeostasis modulator 1): involved in, IEA; ISO
- Calhm3 (calcium homeostasis modulator 3): involved in, IEA; ISO
- Cd36 (CD36 molecule): involved in, ISS; ISO
- Cd36l1 (CD36 molecule like 1): involved in, ISS; ISO
- Gng13 (G protein subunit gamma 13): acts upstream of or within, ISO | involved in, IEA
- LOC134486712 (platelet glycoprotein 4-like): involved in, ISS; ISO

Genes annotated directly: acts upstream of or within, ISO (7):
- Gnb1 (G protein subunit beta 1)
- Wnt10b (Wnt family member 10B)
- Lef1 (lymphoid enhancer binding factor 1)
- P2rx3 (purinergic receptor P2X 3)
- Gnat3 (G protein subunit alpha transducin 3)
- Trpv1 (transient receptor potential cation channel, subfamily V, member 1)
- P2rx2 (purinergic receptor P2X 2)

Genes annotated directly: involved in, IEA (36):
Tas2r103 Tas2r144 Tas2r138 Tas2r13 Tas2r140 Tas2r118 Tas2r106 Tas2r136 Tas2r119 Tas2r139 Tas2r135 Tas2r134 Tas2r105 LOC147995099 Tas2r120 Tas2r121 Tas2r107 Tas2r137 Tas2r104 Tas2r109 Tas2r114 Tas2r129 Tas2r126 Tas2r123 Tas2r102
Tas2r131 Tas2r116 Tas2r130 Tas2r7l Tas2r108 Tas2r117 Tas2r113 Tas2r110 Tas2r124 Tas2r143 Tas2r125

Further genes annotated to more specific terms (31):
Andpro, Asic1, Asic2, Asic3, Azgp1, Ca6, Cyss, Ffar4, Gnat1, Gnat2, Itpr3, Lpo, Or1n1, Pigr, Pip, Pkd1l3, Pkd2l1, Plcb2, Reep2, Rgs21, Rtp1, Rtp2, Rtp3, Rtp4, Scnn1a,
Scnn1b, Scnn1g, Tas1r1, Tas1r2, Tas1r3, Tmc4
